Organism: Homo sapiens
Source: MSigDB 2026.2.Hs, GO biological process

Members (1122):
PLAU, TRAF6, GGT3P, RTN4RL1, PPT1, PADI2, SMPDL3A, EDN1, MIR105-1, PRMT5, ZDHHC4, KLRD1, WDFY1, DAPK2, IL1A, SBNO2, SARM1, SCIMP, INPP5D, IL12A, MIR15B, IL13, SERPINC1, CCR2, PTGS2,
BTK, NR1H2, ISG15, CD81, NLRP3, AHR, TICAM2, CALHM6, VEGFA, RIPK2, AIF1, RTN4, CFH, TNFSF11, IL21, NOS3, MIR488, ZDHHC9, ADAMTS12, RASGRP4, TRIM6, EREG, MGST2, PTPN22, SIGLEC16,
CD14, NPY, PHLDB2, NR1H4, RIOK3, CMKLR1, TRIM5, DRD2, TNFRSF1A, OTULIN, IRAK2, STING1, ELANE, EPPK1, NLRP6, IL36R, PAK1, HEXIM1, NOP53, TRAF3, DTX4, ABHD17A, MIR766, CALR, CCL15,
SH2D1B, CASP3, MAPK7, SMPDL3B, USP15, MIR4691, TLR2, OR6A2, PPP6C, SAA1, CLASP2, YTHDF1, CEACAM1, PDE2A, ACOD1, MAPK13, FEM1A, FGA, CHUK, KLF4, PLSCR2, ALOX5, RNF34, TUBB2B, TAX1BP1,
NFATC1, LYPLAL1, PARK7, LGALS9, LY86, FFAR3, CMA1, NLRP2, NLRP2B, REG3G, DHX33, F2, IL17A, IL6R, CREB3, NFKB1, NMT1, BIRC3, MIR181A2, LACRT, MIR17, VAMP8, ABCC1, RIPK1, GPR31,
TLR6, HMGB2, RNF144A, UACA, VTN, TRIM25, CAMKMT, GGT2P, PYCARD, CAMK2N1, XRCC6, SMURF2, SLC46A2, DEFB131A, MIR149, IKBKB, IRAK4, OTUD4, PRKAR2B, KLRC3, PRKCA, LILRA4, S100A12, MIR181B1, PML,
TAFA3, GRAMD4, PRKG1, RASGRP1, GUCY2F, CD200R1, C3AR1, TNFRSF1B, GGT1, NLRP8, KIR2DL4, TLR4, UBQLN1, SLC15A4, USP29, CFI, FGFR1, DHX9, TAC1, TLR1, TYRO3, SETD6, IL6, FGF18, DEFB118,
NEDD9, RSAD2, PRKCD, MYCBP2, MSTN, LACC1, ARG1, HSPD1, SRC, IL33, LRRC19, TRIM65, NLRP7, GAS6, PPARD, IFIH1, CTTN, TLR3, MIR199A1, USF1, OAS1, EXTL3, NFKBIZ, SLC12A2, CASR,
EIF4E2, DDX41, PAK2, TNFSF18, PIM1, RNF26, FURIN, POLR3D, JAM3, SPATA2, UFD1, F7, SERPING1, SBNO1, C5, PTGES, MYD88, NTRK3, SLAMF8, PTPRC, SLC8B1, POLR3G, ALOX12, TRAF3IP3, IL17RA,
LRP8, NCKAP1L, TMX1, AKIRIN1, IL23A, IGF1, MUL1, LAMP1, FCN3, AKIRIN2, POLR3F, CASP8, CREBBP, TNFSF4, HLA-F, GRN, LBP, MIR424, ZDHHC5, MIR31, MIR15A, ZNRF1, SHARPIN, PGC, GRB2,
ROBO1, AIM2, ADAM10, HCK, YTHDF2, MIR181C, MIR206, CPTP, TRIM11, IL16, SMAD6, PTN, MIR204, CD9, IL17F, THBS1, SIGIRR, IFT54, MMRN2, PLAUR, ALOX15, BCL6, APPL2, LYAR, ERBIN,
MIR200B, CASP1, PTGER4, USP27X, DDX60, KLK3, PERP, SYT11, CD74, NOVA2, TTBK1, TIGIT, CD300H, NR1D2, USP18, GRK1, FAM120A, MOSPD2, DHX58, RBX1, PTK2B, TNC, GATA6, PRKAR1A, CSNK1A1,
GBP3, EPHA4, PLK2, ANKRD17, IFNLR1, FFAR2, C2CD4A, FADD, ZNFX1, RNF39, GPER1, LILRA2, NR4A3, CXCL8, CXCR3, GNAS, IL1R1, AKT1, DAGLB, FGF2, P2RX5, CCL26, ACE2, EIF2AK4, FAM76B,
NLRC3, GRID2, STK39, RHBDF2, LY96, GBP1, FBXO2, ZDHHC3, BST1, SERPINE2, TSPAN6, PSMA1, CSF1R, ST3GAL4, CEBPB, LRCH4, BMPR2, S100A7, BACE1, WNT4, TTC1, IRF1, AARS2, OAS3, IFNB1,
SNCA, PLA2G7, CD226, DNASE1L3, TRIM21, MIR205, CNOT7, LILRA5, IRF3, MIR140, CNTF, IL23R, SLC15A3, MSR1, CD300C, SELENOK, TYROBP, PLAT, KIF21A, SETD4, CD300LF, TSPAN8, MAPK14, BECN1, CEP63,
TRAF2, TMEM219, CXCR1, RELA, IRF5, LTF, ATG5, USP17L2, MAPK8, APOA1, KLRC2, MTUS1, PRNP, ZBP1, TRIM10, HAVCR2, CTSS, RAC1, RB1, PJA2, IFI35, SLC15A2, TMSB4X, LRFN5, MIR30C2,
SELE, AREL1, IL12B, MMP3, CLEC12B, NTF3, SEMA5A, GPATCH3, CLNK, CX3CL1, DEFB124, NKG7, PHB1, FGF16, ADAM8, HLA-G, ARR3, POLR3B, CLPB, CELF1, LDLR, KREMEN1, VEGFB, THBD, IL22RA1,
APPL1, NFKBIA, TASL, C1QTNF1, P2RX4, PIK3C3, CCR1, NBL1, FCGR2B, CLEC4E, HPSE, FYN, RPS6KA3, GHRL, ADORA1, PYDC5, PUM1, TRIM3, DEFB114, KCNK6, TNFAIP3, CEBPA, MIR590, MIR19A, PTPN6,
HDAC6, ILRUN, TNFSF14, EIF2AK2, GPR4, TICAM1, KAT5, C5AR2, ARG2, CASP12, YWHAE, CD200, MDK, ANGPT2, KARS1, GP1BA, MEFV, GIGYF2, IPO5, CCL24, HTR2A, CCN3, TRIM22, CSF1, C1QTNF3,
CCDC92, SMAD3, HRG, CLEC6A, TNFAIP6, OPTN, MARK4, CAV1, GPR108, LATS2, CLOCK, CRK, MFHAS1, VAMP7, FOXP1, ZNF580, NINJ1, PDGFRA, PLA2G2A, STAT2, BRCC3, SEC14L1, GATA3, MIR1298, PIK3R1,
CD300E, FGF4, MIR187, ISL1, ELMOD2, HSPA1B, NECTIN4, MAP3K7, PPM1F, IL12RB1, KDR, ADGRA2, MIR195, RNF125, VEGFD, SFPQ, ADTRP, IL2, MIR210, WNT5A, CYRIB, F12, PRMT2IP, ADIPOQ, NOTCH1,
STAP1, OXSR1, BPIFB1, OSM, SERPINB4, MNDA, KRT1, KLRC4-KLRK1, HLA-E, FOXP3, PARP9, CD180, FCN1, SERPINF2, NLRX1, S1PR1, YES1, MGLL, RNF216, PLA2G3, GSDMD, MIR200C, CR1, NT5C2, PHB2,
PIK3R6, TNIP1, FBXO3, SOCS5, PTPN1, CXCR2, TAB1, MIR126, LATS1, MIR920, SLIT2, DUSP1, HSP90AA1, CD160, TRIM32, CCN4, TBXA2R, IL36RN, BCL10, IL22, NLRP1, BRD4, SPINK5, INS, ADORA2A,
METRNL, S100A14, PDGFB, SERPINB2, MET, DPP4, SOX15, PTGIS, TEK, IL15, DNASE1, GSTP1, FBXL2, RPS19, RFTN1, ARNT, MMRN1, MIR520B, RNF31, PLG, MVK, CST7, TLR10, HLA-C, FPR2,
IL18, CXCL12, DDX3X, AURKB, AP3B1, RARRES2, NLRP10, P2RX7, RNF170, DDT, IL1R2, CASK, AGT, NMT2, TNFRSF11A, ZP3, CYLD, MACIR, SYK, DNM1L, KLRK1, STAT3, MIR145, NLRP12, SFN,
MIR22, MIR92A1, RTN4R, NR5A2, AJAP1, IL10, ADCY7, RIN3, CLEC12A, RNF135, MICA, EGFR, YWHAZ, BIRC2, C2CD4B, KIAA0319, TLR7, PDGFD, RBM14, B2M, NLRP11, GFI1, TKFC, TSLP, FGG,
TRIL, SHPK, GPR183, CARD8, MIRLET7G, COLEC10, PLA2G2D, SEMA7A, GIT1, USP14, APP, MIR26B, PRKCE, ERCC6, TGFB1, F2RL1, EDN3, TNF, PF4, IKBKE, TNIP2, UNC93B1, AZU1, SH2B3, STAT1,
HSPA1A, FXR1, JAK2, HMGB1, TIRAP, KAT2A, ANXA1, CLASP1, TRIM44, RNF220, UBE2K, F11, LRSAM1, CCR7, TIFA, NLRP5, RGMA, SELENOS, ZC3H12A, CACTIN, TRAFD1, ARRB2, OASL, SPSB3, IL18R1,
PYHIN1, PPARA, SERPINB9, TRIB1, FGB, TRIM15, LGALS2, PDGFA, FGF1, TREX1, ZDHHC12, PLA2G5, MICB, LRP1, EPG5, PCBP2, PSMA6, TTLL12, LYN, XRCC5, MMP12, MIR657, DCST1, IFNK, NFKBIL1,
NEK7, XIAP, SERPINE1, SCARF1, CUL1, MIR21, NR1H3, DHX35, HERC5, MIR520E, TNFRSF6B, MIR708, C5AR1, CD4, ATOH7, TRIM41, FNDC4, DTX3L, GZMK, NLRC4, NLRC5, IRAK1, FAP, PDCD1, SMURF1,
ENPP4, CYBA, VEGFC, RAB7B, PRKDC, IL6ST, CNTNAP2, CCL3, ANO6, NUPR1, NR1D1, IL1B, CERS2, PVR, DAB2IP, IL1RN, MYOZ1, C3, APOBEC3F, PGF, FFAR4, LPCAT3, IL10RA, CD109, KNG1,
ZCCHC3, TREML4, ADAM17, F2R, LILRB1, MCU, HERC6, ADAMTS18, USP38, MIR144, ALPK1, PRKAR1B, MBL2, PLSCR1, PPP2CA, PLCG1, CXCL10, SPAAR, NECTIN2, TRPV4, VSIG4, MATR3, HSP90B1, CCL1, PTEN,
CD24, NOD1, KLKB1, NEAT1, SAG, N4BP1, PTK2, MASP2, ERAP1, RAET1G, A2M, PDPK1, MIF, KLRC1, SOD1, MAPKAPK2, TARBP2, GHSR, IL34, TIPE2, WNK1, TRAF1, MAVS, GRK4, MIR141,
GUCY2D, APOH, LRRC14, MIR138-1, CADM1, POU4F2, CD47, AGER, NPLOC4, CTNNA2, AOAH, GBP5, MIR302E, PAK3, LRRK2, POLR3C, ETS1, MIR146A, EPHB2, CCDC134, TRIM56, CCL7, TOMM70, PRKAR2A, USP50,
NCR1, PROC, NONO, INAVA, LEP, APCS, RIPOR2, MIR142, STMP1, MIR16-1, CALHM2, MAPK3, PYDC2, SIGLEC10, ZMPSTE24, CXCL17, MMP8, PTPN11, PLCG2, P2RY12, PPARG, RNF185, DNAJA3, APOE, SNX4,
PLXNA3, IRF7, ZDHHC11, CRTAM, NOD2, TRIM31, SWAP70, CDH5, AP1G1, F3, NCF1, CD55, CFP, CGAS, STX3, TRIM62, MIR20A, LPL, DAGLA, RTCA, TLR8, STX4, LETMD1, CAMP, MIR19B1,
HYAL2, MMP9, UBAC2, IL22RA2, DDX39A, HMOX1, MIR431, ZC3HAV1, CREB3L3, MIR222, ITCH, MEGF8, CX3CR1, LGALS1, ROBO2, HLA-B, NLRP14, NFE2L2, PARP1, CCL4, PQBP1, ABHD12, IRGM, CORO1B, EMILIN2,
RNF115, TRIM45, GRK7, FCRL3, IL13RA2, TRIM69, CCL2, LGR4, NLRP4, NAIP, CARD16, MIR34A, SLAMF6, TXK, SPP1, TIFAB, AKNA, MASP1, LGALS9B, SLC39A8, ELF4, IL33R, PSPC1, ARMH4, GBP2,
LPAR1, TLR5, CASP4, EFNB2, CCR6, MICOS10-NBL1, BCL6B, GPSM3, REG3A, RALB, RIGI, BANF1, NPY5R, MKRN2, CPB2, PDCD4, SLIT1, MAPK1, XCL1, MAP3K8, CAMK1D, PDGFRB, NAPEPLD, ECSIT, SIRAL1,
DUSP3, CD300A, CCL19, TRADD, DUOX1, MIR3909, CD274, TFPI, EDN2, THBS4, CD69, RAB11FIP2, PLD3, AHSG, RORA, FGR, MIR26A1, CMKLR2, MYO1F, NRP1, PRKD2, MIR361, FIGNL2, MAPKAPK3, ENPP3,
IFI16, OSMR, HSPB1, METTL3, CDH13, PRKD1, STK24, PPM1B, KLRC4, KCNK13, CCL21, CXCL13, PTGER3, SIN3A, NLRP9, SKP1, CD36, SAMHD1, VPS35, SQSTM1, IFNG, FOXA2, IRAK3, CASP6, UFL1,
OGT, GNAT1, MIR223, FAM3A, GBA1, GDI1, TNIP3, SPHK1, GNA14, TBK1, RAC2, OTOP1, SMIM30, NMI, SUSD4, DRD3, EP300, CASP5, CCL5, ZDHHC1, PIKFYVE, ZDHHC18, NAGK, PIK3AP1, KIR2DS2,
LGMN, S100A8, S100A9, MPP1, PSMB4, IL37, LAMP2, IL4, SCG2, PRDX2, RBM47, HSPA8, ATG12, ITGA2, SLC19A1, LGALS9C, PTPN2, EMILIN1, SMOC2, EDNRB, SPI1, AGTR1, DSCAM, FCN2, ZNRF4,
GPS2, NCR3, PARP14, PUM2, CD200R1L, PLXNA4, IL1RAP, DSG2, CPT1A, CLEC7A, IL10RB, PPP1R13L, PTPRS, FUT7, MAP2K6, NLRP13, TLR9, KLRB1, SASH1, PELI2, IRF2, YTHDF3, MMP26, MARCHF5, RAET1E,
MIR4286, CD1D, SIRPA, BMP6, TREM2, INPP5F, COLEC11, ABHD8, TRAF3IP2, ROBO3, CAPN3, HLA-A, APOBEC3G, MAPKBP1, C1QBP, CDC37, PTPRO, GREM1, HLA-DRB1, MIR221, PRMT2, IL20

Gene set: GOBP_REGULATION_OF_RESPONSE_TO_EXTERNAL_STIMULUS
regulation of response to external stimulus
Exact source: GO:0032101
